# competitive fitness: increased (part 5 of 11)

Organism: Saccharomyces cerevisiae S288C
Source: Saccharomyces Genome Database phenotype annotations

The ability of a mutant strain to grow or survive under conditions of direct competition with wild type or other mutants.

Genes whose perturbation gives this phenotype, continued:
- HDA2: null, homozygous diploid, competitive growth, synthetic complete medium (SC) PMID:23103169; null, homozygous diploid, competitive growth, synthetic oak exudate medium (OAK) PMID:23103169
- MIY3: null, homozygous diploid, competitive growth, glycerol medium (YPG) PMID:23103169; null, homozygous diploid, competitive growth, rich medium (YPD) w/6% ethanol (ETH) PMID:23103169
- RSC3: reduction of function, competitive growth, minimal medium, Relative fitness score: 1.001 PMID:18622397
- LSM12: null, homozygous diploid, competitive growth, rich medium (YPD) w/6% ethanol (ETH) PMID:23103169
- MSC6: null, homozygous diploid, competitive growth, synthetic oak exudate medium (OAK) PMID:23103169
- YJL067W: null, competitive growth, minimal medium, Relative fitness score: 1.006 PMID:18622397; null, homozygous diploid, competitive growth, glycerol medium (YPG) PMID:23103169
- MLH3: null, competitive growth, minimal medium, Relative fitness score: 1.032 PMID:18622397
- TOS2: null, competitive growth, minimal medium, Relative fitness score: 1.002 PMID:18622397
- DOG1: null, competitive growth, minimal medium, Relative fitness score: 1.002 PMID:18622397
- SWH1: null, competitive growth, minimal medium, Relative fitness score: 1.012 PMID:18622397; null, homozygous diploid, competitive growth, synthetic complete medium (SC) PMID:23103169
- YCS4 (condensin subunit YCS4): reduction of function, competitive growth, minimal medium, Relative fitness score: 1.001 PMID:18622397
- EMI2: null, competitive growth, minimal medium, Relative fitness score: 1.002 PMID:18622397; null, homozygous diploid, competitive growth, synthetic oak exudate medium (OAK) PMID:23103169
- MHT1: null, competitive growth, minimal medium, Relative fitness score: 1.007 PMID:18622397
- MAD1: null, competitive growth, minimal medium, Relative fitness score: 1.014 PMID:18622397
- APA2: null, homozygous diploid, competitive growth, glycerol medium (YPG) PMID:23103169; null, homozygous diploid, competitive growth, synthetic oak exudate medium (OAK) PMID:23103169
- GIP2: null, competitive growth, minimal medium, Relative fitness score: 1.001 PMID:18622397
- SPO23: null, competitive growth, minimal medium, Relative fitness score: 1.014 PMID:18622397; null, homozygous diploid, competitive growth, glycerol medium (YPG) PMID:23103169
- YDR094W: null, competitive growth, minimal medium, Relative fitness score: 1.007 PMID:18622397
- SDL1 (pseudo): null, competitive growth, minimal medium, Relative fitness score: 1.021 PMID:18622397
- SPC1: null, competitive growth, minimal medium, Relative fitness score: 1.002 PMID:18622397
- PSK1: null, competitive growth, minimal medium, Relative fitness score: 1.001 PMID:18622397; null, homozygous diploid, competitive growth, synthetic complete medium (SC) PMID:23103169
- APC5: reduction of function, competitive growth, minimal medium, Relative fitness score: 1.010 PMID:18622397
- YOR314W: null, homozygous diploid, competitive growth, glycerol medium (YPG) PMID:23103169; null, homozygous diploid, competitive growth, rich medium (YPD) w/6% ethanol (ETH) PMID:23103169
- HXT4: null, competitive growth, minimal medium, Relative fitness score: 1.005 PMID:18622397; null, homozygous diploid, competitive growth, glycerol medium (YPG) PMID:23103169
- PNS1: null, homozygous diploid, competitive growth, glycerol medium (YPG) PMID:23103169; null, homozygous diploid, competitive growth, rich medium (YPD) w/6% ethanol (ETH) PMID:23103169
- PHO5: null, homozygous diploid, competitive growth, synthetic oak exudate medium (OAK) PMID:23103169
- YLR252W: null, competitive growth, minimal medium, Relative fitness score: 1.005 PMID:18622397
- PRO3: reduction of function, competitive growth, minimal medium, Relative fitness score: 1.005 PMID:18622397
- PSY3: null, competitive growth, minimal medium, Relative fitness score: 1.001 PMID:18622397; null, homozygous diploid, competitive growth, rich medium (YPD) w/6% ethanol (ETH) PMID:23103169
- YJL169W: null, homozygous diploid, competitive growth, glycerol medium (YPG) PMID:23103169
- SNT2: null, competitive growth, minimal medium, Relative fitness score: 1.018 PMID:18622397
- MNS1 (mannosyl-oligosaccharide 1,2-alpha-mannosidase): null, homozygous diploid, competitive growth, synthetic oak exudate medium (OAK) PMID:23103169
- AIM46: null, competitive growth, minimal medium, Relative fitness score: 1.024 PMID:18622397; null, homozygous diploid, competitive growth, rich medium (YPD) w/6% ethanol (ETH) PMID:23103169; null, homozygous diploid, competitive growth, synthetic complete medium (SC) PMID:23103169
- RED1: null, competitive growth, minimal medium, Relative fitness score: 1.005 PMID:18622397; null, homozygous diploid, competitive growth, glycerol medium (YPG) PMID:23103169
- SHH3: null, homozygous diploid, competitive growth, glycerol medium (YPG) PMID:23103169
- DNF3: null, competitive growth, minimal medium, Relative fitness score: 1.005 PMID:18622397; null, homozygous diploid, competitive growth, conditions that mimic Phase II of a batch fermentation (equi PMID:24040173
- RIM8: null, homozygous diploid, competitive growth, synthetic oak exudate medium (OAK) PMID:23103169
- DML1: reduction of function, competitive growth, minimal medium, Relative fitness score: 1.003 PMID:18622397
- SEC7: reduction of function, competitive growth, minimal medium, Relative fitness score: 1.005 PMID:18622397
- GTT1: null, competitive growth, minimal medium, Relative fitness score: 1.006 PMID:18622397
- YBR134W: null, homozygous diploid, competitive growth, glycerol medium (YPG) PMID:23103169; null, homozygous diploid, competitive growth, rich medium (YPD) w/6% ethanol (ETH) PMID:23103169; null, homozygous diploid, competitive growth, synthetic complete medium (SC) PMID:23103169
- SML1: null, competitive growth, minimal medium, Relative fitness score: 1.01 PMID:18622397
- YLR334C: null, homozygous diploid, competitive growth, glycerol medium (YPG) PMID:23103169
- CUE1: null, competitive growth, minimal medium, Relative fitness score: 1.016 PMID:18622397; null, homozygous diploid, competitive growth, rich medium (YPD) w/6% ethanol (ETH) PMID:23103169; null, homozygous diploid, competitive growth, synthetic complete medium (SC) PMID:23103169
- SAM35: reduction of function, competitive growth, minimal medium, Relative fitness score: 1.011 PMID:18622397
- DLD3: null, competitive growth, minimal medium, Relative fitness score: 1.003 PMID:18622397; null, homozygous diploid, competitive growth, glycerol medium (YPG) PMID:23103169
- KAE1: reduction of function, competitive growth, minimal medium, Relative fitness score: 1.012 PMID:18622397
- YOR008C-A: null, homozygous diploid, competitive growth, synthetic oak exudate medium (OAK) PMID:23103169
- MSG5: null, homozygous diploid, competitive growth, synthetic complete medium (SC) PMID:23103169
- OST5: null, competitive growth, minimal medium, Relative fitness score: 1.011 PMID:18622397; null, homozygous diploid, competitive growth, glycerol medium (YPG) PMID:23103169; null, homozygous diploid, competitive growth, rich medium (YPD) w/6% ethanol (ETH) PMID:23103169; 1 more
- KIP2: null, competitive growth, minimal medium, Relative fitness score: 1.008 PMID:18622397; null, homozygous diploid, competitive growth, glycerol medium (YPG) PMID:23103169
- YER181C: null, homozygous diploid, competitive growth, glycerol medium (YPG) PMID:23103169
- DAL80: null, homozygous diploid, competitive growth, glycerol medium (YPG) PMID:23103169
- NEJ1: null, competitive growth, minimal medium, Relative fitness score: 1.001 PMID:18622397
- DSC3: null, competitive growth, minimal medium, Relative fitness score: 1.007 PMID:18622397
- MNN4: null, competitive growth, minimal medium, Relative fitness score: 1.021 PMID:18622397
- NCP1: reduction of function, competitive growth, minimal medium, Relative fitness score: 1.006 PMID:18622397
- MRS3: null, competitive growth, minimal medium, Relative fitness score: 1.028 PMID:18622397; null, homozygous diploid, competitive growth, glycerol medium (YPG) PMID:23103169; null, homozygous diploid, competitive growth, rich medium (YPD) w/6% ethanol (ETH) PMID:23103169; 2 more
- YGR259C: null, homozygous diploid, competitive growth, glycerol medium (YPG) PMID:23103169; null, homozygous diploid, competitive growth, rich medium (YPD) w/6% ethanol (ETH) PMID:23103169
- SEC11: reduction of function, competitive growth, minimal medium, Relative fitness score: 1.012 PMID:18622397
- POM34: null, homozygous diploid, competitive growth, glycerol medium (YPG) PMID:23103169
- SIF2: null, homozygous diploid, competitive growth, glycerol medium (YPG) PMID:23103169
- RFC1: reduction of function, competitive growth, minimal medium, Relative fitness score: 1.004 PMID:18622397
- APC9: null, competitive growth, minimal medium, Relative fitness score: 1.011 PMID:18622397; null, homozygous diploid, competitive growth, glycerol medium (YPG) PMID:23103169; null, homozygous diploid, competitive growth, rich medium (YPD) w/6% ethanol (ETH) PMID:23103169; 1 more
- ARO4: null, competitive growth, minimal medium, Relative fitness score: 1.005 PMID:18622397
- MEP2: null, competitive growth, minimal medium, Relative fitness score: 1.004 PMID:18622397; null, homozygous diploid, competitive growth, glycerol medium (YPG) PMID:23103169; null, homozygous diploid, competitive growth, rich medium (YPD) w/6% ethanol (ETH) PMID:23103169
- DUS3: null, competitive growth, minimal medium, Relative fitness score: 1.003 PMID:18622397
- SSU72: reduction of function, competitive growth, minimal medium, Relative fitness score: 1.005 PMID:18622397
- YNL134C: null, homozygous diploid, competitive growth, glycerol medium (YPG) PMID:23103169; null, homozygous diploid, competitive growth, rich medium (YPD) w/6% ethanol (ETH) PMID:23103169
- RPL8A: null, homozygous diploid, competitive growth, conditions that mimic Phase II of a batch fermentation (equi PMID:24040173
- TIF4632: null, homozygous diploid, competitive growth, glycerol medium (YPG) PMID:23103169; null, homozygous diploid, competitive growth, synthetic oak exudate medium (OAK) PMID:23103169
- MAL33: null, competitive growth, YPD PMID:23103169; null, homozygous diploid, competitive growth, synthetic complete medium (SC) PMID:23103169; null, homozygous diploid, competitive growth, conditions that mimic Phase I of a batch fermentation (equiv PMID:24040173
- YGR122C-A: null, competitive growth, minimal medium, Relative fitness score: 1.008 PMID:18622397; null, homozygous diploid, competitive growth, glycerol medium (YPG) PMID:23103169; null, homozygous diploid, competitive growth, rich medium (YPD) w/6% ethanol (ETH) PMID:23103169; 1 more
- SMC2: reduction of function, competitive growth, minimal medium, Relative fitness score: 1.001 PMID:18622397
- MEC3: null, homozygous diploid, competitive growth, glycerol medium (YPG) PMID:23103169
- FCY21: null, competitive growth, minimal medium, Relative fitness score: 1.004 PMID:18622397
- RLI1: reduction of function, competitive growth, minimal medium, Relative fitness score: 1.005 PMID:18622397
- SUL1: null, competitive growth, minimal medium, Relative fitness score: 1.005 PMID:18622397
- KXD1: null, homozygous diploid, competitive growth, rich medium (YPD) w/6% ethanol (ETH) PMID:23103169
- YIL163C: null, competitive growth, minimal medium, Relative fitness score: 1.01 PMID:18622397
- YCR025C: null, competitive growth, minimal medium, Relative fitness score: 1.003 PMID:18622397
- SYN8: null, competitive growth, minimal medium, Relative fitness score: 1.03 PMID:18622397; null, homozygous diploid, competitive growth, glycerol medium (YPG) PMID:23103169; null, homozygous diploid, competitive growth, synthetic complete medium (SC) PMID:23103169
- TFB4: reduction of function, competitive growth, minimal medium, Relative fitness score: 1.004 PMID:18622397
- COS10: null, competitive growth, minimal medium, Relative fitness score: 1.012 PMID:18622397
- TRM3: null, homozygous diploid, competitive growth, glycerol medium (YPG) PMID:23103169
- CSI1: null, homozygous diploid, competitive growth, synthetic complete medium (SC) PMID:23103169
- DPB11: reduction of function, competitive growth, minimal medium, Relative fitness score: 1.003 PMID:18622397
- CQD2: null, competitive growth, minimal medium, Relative fitness score: 1.014 PMID:18622397
- SKM1: null, competitive growth, minimal medium, Relative fitness score: 1.007 PMID:18622397
- MRN1: null, homozygous diploid, competitive growth, glycerol medium (YPG) PMID:23103169; null, homozygous diploid, competitive growth, synthetic oak exudate medium (OAK) PMID:23103169
- GAL4: null, competitive growth, minimal medium, Relative fitness score: 1.005 PMID:18622397
- LAF1: null, homozygous diploid, competitive growth, synthetic complete medium (SC) PMID:23103169
- RGT2: null, homozygous diploid, competitive growth, synthetic complete medium (SC) PMID:23103169
- YJR096W: null, competitive growth, minimal medium, Relative fitness score: 1.003 PMID:18622397
- IPI3: reduction of function, competitive growth, minimal medium, Relative fitness score: 1.004 PMID:18622397
- TAT1: null, competitive growth, minimal medium, Relative fitness score: 1.002 PMID:18622397
- CFT2: reduction of function, competitive growth, minimal medium, Relative fitness score: 1.003 PMID:18622397
- SNO1: null, competitive growth, minimal medium, Relative fitness score: 1.002 PMID:18622397
- RPL17B: null, competitive growth, minimal medium, Relative fitness score: 1.002 PMID:18622397
- HRQ1: null, competitive growth, minimal medium, Relative fitness score: 1.001 PMID:18622397; null, homozygous diploid, competitive growth, rich medium (YPD) w/6% ethanol (ETH) PMID:23103169
- NTH1: null, competitive growth, minimal medium, Relative fitness score: 1.016 PMID:18622397
- CDS1: reduction of function, competitive growth, minimal medium, Relative fitness score: 1.007 PMID:18622397
- YGR035C: null, homozygous diploid, competitive growth, rich medium (YPD) w/6% ethanol (ETH) PMID:23103169
- YER152C: null, competitive growth, minimal medium, Relative fitness score: 1.001 PMID:18622397
- SDS22: reduction of function, competitive growth, minimal medium, Relative fitness score: 1.005 PMID:18622397
- STP2: null, competitive growth, minimal medium, Relative fitness score: 1.016 PMID:18622397; null, homozygous diploid, competitive growth, synthetic oak exudate medium (OAK) PMID:23103169
- ADG3: null, competitive growth, minimal medium, Relative fitness score: 1.02 PMID:18622397
- LUC7: reduction of function, competitive growth, minimal medium, Relative fitness score: 1.002 PMID:18622397
- SSE2: null, homozygous diploid, competitive growth, glycerol medium (YPG) PMID:23103169; null, homozygous diploid, competitive growth, rich medium (YPD) w/6% ethanol (ETH) PMID:23103169
- AFT2: null, competitive growth, minimal medium, Relative fitness score: 1.007 PMID:18622397
- YOR050C: null, competitive growth, minimal medium, Relative fitness score: 1.004 PMID:18622397
- YNL092W: null, competitive growth, minimal medium, Relative fitness score: 1.013 PMID:18622397; null, homozygous diploid, competitive growth, rich medium (YPD) w/6% ethanol (ETH) PMID:23103169
- FPT1: null, competitive growth, minimal medium, Relative fitness score: 1.002 PMID:18622397
- RPN12: reduction of function, competitive growth, minimal medium, Relative fitness score: 1.013 PMID:18622397
- YDR008C: null, competitive growth, minimal medium, Relative fitness score: 1.003 PMID:18622397
- MOH1: null, competitive growth, minimal medium, Relative fitness score: 1.011 PMID:18622397
- OCA5: null, competitive growth, YPD PMID:23103169; null, homozygous diploid, competitive growth, synthetic oak exudate medium (OAK) PMID:23103169
- NMD4: null, competitive growth, minimal medium, Relative fitness score: 1.015 PMID:18622397; null, homozygous diploid, competitive growth, rich medium (YPD) w/6% ethanol (ETH) PMID:23103169
- SSK22: null, competitive growth, minimal medium, Relative fitness score: 1.012 PMID:18622397
- AAD6: null, competitive growth, minimal medium, Relative fitness score: 1.003 PMID:18622397
- YIA6: null, competitive growth, YPD PMID:23103169; null, homozygous diploid, competitive growth, glycerol medium (YPG) PMID:23103169; null, homozygous diploid, competitive growth, synthetic complete medium (SC) PMID:23103169; 3 more
- CVM1: null, homozygous diploid, competitive growth, rich medium (YPD) w/6% ethanol (ETH) PMID:23103169
- ADH6: null, competitive growth, minimal medium, Relative fitness score: 1.003 PMID:18622397
- SWD1: null, homozygous diploid, competitive growth, synthetic complete medium (SC) PMID:23103169
- SKA1: null, homozygous diploid, competitive growth, glycerol medium (YPG) PMID:23103169; null, homozygous diploid, competitive growth, synthetic complete medium (SC) PMID:23103169; null, homozygous diploid, competitive growth, conditions that mimic Phase I of a batch fermentation (equiv PMID:24040173
- YMR196W: null, competitive growth, minimal medium, Relative fitness score: 1.002 PMID:18622397
- YMR082C: null, homozygous diploid, competitive growth, rich medium (YPD) w/6% ethanol (ETH) PMID:23103169; null, homozygous diploid, competitive growth, synthetic complete medium (SC) PMID:23103169
- PKH3: null, competitive growth, minimal medium, Relative fitness score: 1.01 PMID:18622397
- ATE1: null, competitive growth, minimal medium, Relative fitness score: 1.001 PMID:18622397; null, homozygous diploid, competitive growth, glycerol medium (YPG) PMID:23103169; null, homozygous diploid, competitive growth, synthetic oak exudate medium (OAK) PMID:23103169
- GRE3: null, homozygous diploid, competitive growth, conditions that mimic Phase I of a batch fermentation (equiv PMID:24040173
- BUL1: null, homozygous diploid, competitive growth, synthetic complete medium (SC) PMID:23103169
- IDP2: null, competitive growth, minimal medium, Relative fitness score: 1.002 PMID:18622397
- ITR1: null, competitive growth, minimal medium, Relative fitness score: 1.002 PMID:18622397
- GNP1: null, homozygous diploid, competitive growth, rich medium (YPD) w/6% ethanol (ETH) PMID:23103169; null, homozygous diploid, competitive growth, synthetic complete medium (SC) PMID:23103169
- GLK1: null, competitive growth, minimal medium, Relative fitness score: 1.005 PMID:18622397
- GAT1: null, competitive growth, minimal medium, Relative fitness score: 1.01 PMID:18622397; null, homozygous diploid, competitive growth, rich medium (YPD) w/6% ethanol (ETH) PMID:23103169
- SDH5: null, competitive growth, minimal medium, Relative fitness score: 1.002 PMID:18622397
- YDR344C: null, competitive growth, minimal medium, Relative fitness score: 1.022 PMID:18622397
- EPL1: reduction of function, competitive growth, minimal medium, Relative fitness score: 1.005 PMID:18622397
- CSR1 (Csr1p): null, competitive growth, minimal medium, Relative fitness score: 1.009 PMID:18622397; null, homozygous diploid, competitive growth, glycerol medium (YPG) PMID:23103169; null, homozygous diploid, competitive growth, rich medium (YPD) w/6% ethanol (ETH) PMID:23103169
- TMA7: null, competitive growth, minimal medium, Relative fitness score: 1.004 PMID:18622397; null, homozygous diploid, competitive growth, glycerol medium (YPG) PMID:23103169; null, homozygous diploid, competitive growth, rich medium (YPD) w/6% ethanol (ETH) PMID:23103169
- SEC31: reduction of function, competitive growth, minimal medium, Relative fitness score: 1.004 PMID:18622397
- YIH1: null, competitive growth, minimal medium, Relative fitness score: 1.014 PMID:18622397; null, competitive growth, YPD PMID:23103169; null, homozygous diploid, competitive growth, synthetic complete medium (SC) PMID:23103169
- PDX1: null, homozygous diploid, competitive growth, synthetic complete medium (SC) PMID:23103169
- CPT1: null, competitive growth, minimal medium, Relative fitness score: 1.002 PMID:18622397; null, homozygous diploid, competitive growth, rich medium (YPD) w/6% ethanol (ETH) PMID:23103169; null, homozygous diploid, competitive growth, synthetic complete medium (SC) PMID:23103169
- YNL203C: null, competitive growth, minimal medium, Relative fitness score: 1.002 PMID:18622397
- STD1: null, competitive growth, minimal medium, Relative fitness score: 1.038 PMID:18622397
- EIS1 (Eis1p): null, competitive growth, minimal medium, Relative fitness score: 1.001 PMID:18622397
- FBP26: null, competitive growth, minimal medium, Relative fitness score: 1.008 PMID:18622397
- RET1: reduction of function, competitive growth, minimal medium, Relative fitness score: 1.006 PMID:18622397
- BET4 (Rab geranylgeranyltransferase BET4): reduction of function, competitive growth, minimal medium, Relative fitness score: 1.003 PMID:18622397
- PRM5: null, homozygous diploid, competitive growth, glycerol medium (YPG) PMID:23103169
- PAN2: null, competitive growth, minimal medium, Relative fitness score: 1.02 PMID:18622397; null, homozygous diploid, competitive growth, glycerol medium (YPG) PMID:23103169; null, homozygous diploid, competitive growth, rich medium (YPD) w/6% ethanol (ETH) PMID:23103169; 1 more
- PCS60: null, competitive growth, minimal medium, Relative fitness score: 1.003 PMID:18622397
- HSC82: null, homozygous diploid, competitive growth, glycerol medium (YPG) PMID:23103169
- SPO22: null, homozygous diploid, competitive growth, glycerol medium (YPG) PMID:23103169; null, homozygous diploid, competitive growth, rich medium (YPD) w/6% ethanol (ETH) PMID:23103169; null, homozygous diploid, competitive growth, synthetic complete medium (SC) PMID:23103169; 1 more
- RIM13: null, homozygous diploid, competitive growth, synthetic oak exudate medium (OAK) PMID:23103169
- MRPL32: null, homozygous diploid, competitive growth, conditions that mimic Phase II of a batch fermentation (equi PMID:24040173
- RSC58: reduction of function, competitive growth, minimal medium, Relative fitness score: 1.004 PMID:18622397
- COA6: null, homozygous diploid, competitive growth, synthetic oak exudate medium (OAK) PMID:23103169
- MME1: null, homozygous diploid, competitive growth, conditions that mimic Phase I of a batch fermentation (equiv PMID:24040173; null, homozygous diploid, competitive growth, conditions that mimic Phase II of a batch fermentation (equi PMID:24040173
- REX3: null, homozygous diploid, competitive growth, glycerol medium (YPG) PMID:23103169
- ISU2: null, homozygous diploid, competitive growth, glycerol medium (YPG) PMID:23103169; null, homozygous diploid, competitive growth, rich medium (YPD) w/6% ethanol (ETH) PMID:23103169; null, homozygous diploid, competitive growth, synthetic complete medium (SC) PMID:23103169
- TOP2: reduction of function, competitive growth, minimal medium, Relative fitness score: 1.001 PMID:18622397
- THI2: null, competitive growth, minimal medium, Relative fitness score: 1.002 PMID:18622397
- HHT1 (histone H3): null, homozygous diploid, competitive growth, synthetic complete medium (SC) PMID:23103169
- CIT2: null, competitive growth, minimal medium, Relative fitness score: 1.019 PMID:18622397
- LEU3: null, competitive growth, minimal medium, Relative fitness score: 1.004 PMID:18622397; null, homozygous diploid, competitive growth, glycerol medium (YPG) PMID:23103169
- SRO9: null, homozygous diploid, competitive growth, glycerol medium (YPG) PMID:23103169; null, homozygous diploid, competitive growth, conditions that mimic Phase II of a batch fermentation (equi PMID:24040173
- NUD1: reduction of function, competitive growth, minimal medium, Relative fitness score: 1.003 PMID:18622397
- TMA108: null, homozygous diploid, competitive growth, glycerol medium (YPG) PMID:23103169; null, homozygous diploid, competitive growth, rich medium (YPD) w/6% ethanol (ETH) PMID:23103169
- PBP4: null, competitive growth, minimal medium, Relative fitness score: 1.003 PMID:18622397; null, homozygous diploid, competitive growth, rich medium (YPD) w/6% ethanol (ETH) PMID:23103169
- ALD3: null, homozygous diploid, competitive growth, synthetic complete medium (SC) PMID:23103169
- MTE1: null, competitive growth, minimal medium, Relative fitness score: 1.016 PMID:18622397
- GIP3: null, competitive growth, minimal medium, Relative fitness score: 1.021 PMID:18622397
- KTR1: null, homozygous diploid, competitive growth, rich medium (YPD) w/6% ethanol (ETH) PMID:23103169
- YNR061C: null, competitive growth, minimal medium, Relative fitness score: 1.002 PMID:18622397
- AIM23: null, competitive growth, minimal medium, Relative fitness score: 1.002 PMID:18622397
- CLN1: null, homozygous diploid, competitive growth, rich medium (YPD) w/6% ethanol (ETH) PMID:23103169
- ASI3: null, competitive growth, minimal medium, Relative fitness score: 1.001 PMID:18622397
- THI21: null, competitive growth, minimal medium, Relative fitness score: 1.008 PMID:18622397
- EFM4: null, homozygous diploid, competitive growth, glycerol medium (YPG) PMID:23103169; null, homozygous diploid, competitive growth, rich medium (YPD) w/6% ethanol (ETH) PMID:23103169; null, homozygous diploid, competitive growth, synthetic complete medium (SC) PMID:23103169; 2 more
- PHO4: null, competitive growth, minimal medium, Relative fitness score: 1.003 PMID:18622397
- BYE1: null, competitive growth, minimal medium, Relative fitness score: 1.003 PMID:18622397
- PBP2: null, competitive growth, minimal medium, Relative fitness score: 1.002 PMID:18622397; null, homozygous diploid, competitive growth, rich medium (YPD) w/6% ethanol (ETH) PMID:23103169
- OLE1: reduction of function, competitive growth, minimal medium, Relative fitness score: 1.003 PMID:18622397
- YAR047C: null, competitive growth, minimal medium, Relative fitness score: 1.004 PMID:18622397; null, homozygous diploid, competitive growth, synthetic complete medium (SC) PMID:23103169
- RCL1: reduction of function, competitive growth, minimal medium, Relative fitness score: 1.001 PMID:18622397
- YGR226C: null, competitive growth, minimal medium, Relative fitness score: 1.009 PMID:18622397; null, homozygous diploid, competitive growth, glycerol medium (YPG) PMID:23103169
- ECI1: null, homozygous diploid, competitive growth, glycerol medium (YPG) PMID:23103169
- CTI6: null, competitive growth, minimal medium, Relative fitness score: 1.017 PMID:18622397
- YAR030C: null, competitive growth, minimal medium, Relative fitness score: 1.004 PMID:18622397
- YKL131W: null, competitive growth, minimal medium, Relative fitness score: 1.001 PMID:18622397
- KRE1: null, homozygous diploid, competitive growth, conditions that mimic Phase I of a batch fermentation (equiv PMID:24040173
- YLR031W: null, competitive growth, minimal medium, Relative fitness score: 1.018 PMID:18622397
- LSB3: null, competitive growth, minimal medium, Relative fitness score: 1.001 PMID:18622397
- THI4: null, competitive growth, minimal medium, Relative fitness score: 1.003 PMID:18622397; null, homozygous diploid, competitive growth, glycerol medium (YPG) PMID:23103169; null, homozygous diploid, competitive growth, conditions that mimic Phase II of a batch fermentation (equi PMID:24040173
- DOG2: null, competitive growth, minimal medium, Relative fitness score: 1.011 PMID:18622397; null, homozygous diploid, competitive growth, rich medium (YPD) w/6% ethanol (ETH) PMID:23103169; null, homozygous diploid, competitive growth, synthetic complete medium (SC) PMID:23103169
- NUR1 (Nur1p): null, homozygous diploid, competitive growth, glycerol medium (YPG) PMID:23103169
- CDC37: reduction of function, competitive growth, minimal medium, Relative fitness score: 1.006 PMID:18622397
- SNF8: null, homozygous diploid, competitive growth, conditions that mimic Phase I of a batch fermentation (equiv PMID:24040173
- RPS10B: null, homozygous diploid, competitive growth, conditions that mimic Phase II of a batch fermentation (equi PMID:24040173
- CLB4: null, competitive growth, minimal medium, Relative fitness score: 1.008 PMID:18622397
- IZH4: null, competitive growth, minimal medium, Relative fitness score: 1.026 PMID:18622397
- POR2: null, competitive growth, minimal medium, Relative fitness score: 1.003 PMID:18622397
- TPH3: null, competitive growth, minimal medium, Relative fitness score: 1.029 PMID:18622397
- MRX8: null, competitive growth, minimal medium, Relative fitness score: 1.019 PMID:18622397; null, homozygous diploid, competitive growth, synthetic complete medium (SC) PMID:23103169
- CSR2 (Csr2p): null, homozygous diploid, competitive growth, glycerol medium (YPG) PMID:23103169
- AAD3: null, competitive growth, minimal medium, Relative fitness score: 1.001 PMID:18622397
- YMR158C-A: null, competitive growth, minimal medium, Relative fitness score: 1.023 PMID:18622397; null, homozygous diploid, competitive growth, rich medium (YPD) w/6% ethanol (ETH) PMID:23103169
- YJL007C: null, homozygous diploid, competitive growth, glycerol medium (YPG) PMID:23103169
- YDL211C: null, competitive growth, minimal medium, Relative fitness score: 1.001 PMID:18622397
- ENV7: null, homozygous diploid, competitive growth, synthetic complete medium (SC) PMID:23103169
- HXT14: null, competitive growth, minimal medium, Relative fitness score: 1.004 PMID:18622397

Child terms with annotated genes: competitive fitness: increased (ethanol) (635)
